Structure: tail vertebral cartilage condensation
Species: Mus musculus
Database: Alliance of Genome Resources curated wild-type expression
Identifier: EMAPA:18044
Parent terms: is a vertebral cartilage condensation; part of axial skeleton tail region
Aspect: anatomical structure

Genes expressed here (9):
- Arf4 (ARF GTPase 4): (TS23, RNA in situ) PMID:21267068
- Bmpr1b (bone morphogenetic protein receptor, type 1B): (TS23, RNA in situ) PMID:7750489; (TS21, RNA in situ) PMID:10631181
- Col2a1 (collagen, type II, alpha 1): (TS21, RNA in situ) PMID:18691704
- Dhrs3 (dehydrogenase/reductase 3): (TS24, RNA in situ) PMID:9853961
- Ihh (Indian hedgehog): (TS22, RNA in situ) PMID:9079674
- Lef1 (lymphoid enhancer binding factor 1): (TS21, RNA in situ) PMID:8223271
- Nsg2 (neuron specific gene family member 2): (TS23, RNA in situ) PMID:21267068
- Papss2 (3'-phosphoadenosine 5'-phosphosulfate synthase 2): (TS24, RNA in situ) PMID:17436279
- Sox9 (SRY (sex determining region Y)-box 9): (TS21, RNA in situ) PMID:18691704
